# TSC22D4

Organism: Homo sapiens
Source: Harmonizome dataset Pathway Commons Protein-Protein Interactions
Set type: interacting protein
Association: protein-protein associations from low-throughput or high-throughput protein-protein interaction data
Measurement: association by data aggregation

TSC22 domain family, member 4. TSC22D4 is a member of the TSC22 domain family of leucine zipper transcriptional regulators (see TSC22D3; MIM 300506) (Kester et al., 1999 [PubMed 10488076]; Fiorenza et al., 2001 [PubMed 11707329]).[supplied by OMIM, Mar 2008] (NCBI Entrez Gene Database, 81628)

Genes (57):
TSC22D1, AIFM1, PKM, CDK5R1, PRNP, SLK, VWA8, CCNK, GORASP2, SQSTM1, ARCN1, CCDC33, NIF3L1, KEAP1, MCMBP, LNX1, TEX11, NRBP1, PSMA1, ZNF580, PFAS, NIPSNAP2, SMAD3, SAT1, PIH1D1,
LRP2BP, FXR2, TSPOAP1, MTHFS, ETF1, DPP3, PIN1, CLU, PGAM5, TMEM160, RACK1, GET4, SASS6, PCBP1, ABLIM1, NOC4L, UBLCP1, SYT17, CDC23, KPNA2, ENKD1, RBM45, MAD2L1, SACS, LBP,
CKS2, CCDC42, NIBAN2, FRMD6, MAZ, COPG1, ZMYND10

Link: http://www.ncbi.nlm.nih.gov/gene/81628
